Disease: Ehlers-Danlos syndrome, classic-like, 3
Species: Homo sapiens
Database: GenCC gene-disease validity submissions
Identifier: MONDO:0971044

Genes (1):
- THBS2 (thrombospondin 2): limited (autosomal dominant, Ambry Genetics); moderate (autosomal dominant, PanelApp Australia) PMID:38433265
